# vacuole (GO:0005773)

Organism: Caenorhabditis elegans
Source: WormEnrichr library Coexpression Predicted GO Cellular Component 2018
Set type: genes predicted for the term from their co-expression with genes already linked to it

Genes (54):
lsy-2, vha-3, Y53G8B.1, lgc-54, str-136, pmk-1, egl-9, dhcr-7, vab-8, sel-12, Y54G11A.9, ptp-4A2, ceh-16, vha-2, crtc-1, pab-2, rabr-1, nnt-1, plpp-1.2, trx-1, dct-1, unc-62, ldb-1, rgs-5, tbx-2,
tnc-2, ptp-8, twk-49, tsp-20, ceh-13, epg-9, nhj-1, hot-4, atg-13, nsy-7, lin-26, dsh-1, vab-3, F54E7.9, F36D4.4, twk-18, sorf-1, obr-3, dyf-6, cdc-14, let-381, sucl-1, mig-2, gldi-4, lhpp-1,
F23C8.13, zfp-3, mgl-1, tsp-9
